GO term: snRNA 3'-end processing
Species: Bos taurus
Database: Gene Ontology annotations
Description: Any process involved in forming the mature 3' end of an snRNA molecule.
Identifier: GO:0034472
Synonyms: snRNA 3' end processing
Parent terms: is a snRNA processing; is a RNA 3'-end processing
Child terms with annotated genes: U1 snRNA 3'-end processing (2); U2 snRNA 3'-end processing (1); U4 snRNA 3'-end processing (6); U5 snRNA 3'-end processing (2); U6 snRNA 3'-end processing (2)
Aspect: biological process
Evidence codes: IBA biological aspect of ancestor; IEA electronic annotation; ISS sequence or structural similarity

Genes annotated directly (5):
- INTS11 (integrator complex subunit 11): involved in, IEA; ISS
- INTS8 (integrator complex subunit 8): involved in, IEA
- INTS9 (integrator complex subunit 9): involved in, IBA; IEA; ISS
- TOE1 (target of EGR1, exonuclease): involved in, ISS; IBA; IEA
- USB1 (U6 snRNA biogenesis phosphodiesterase 1): involved in, ISS; IEA

Genes annotated directly: involved in, IBA (5):
- INTS12 (integrator complex subunit 12)
- INTS14 (integrator complex subunit 14)
- INTS6 (integrator complex subunit 6)
- INTS6L (integrator complex subunit 6 like)
- INTS7 (integrator complex subunit 7)

Further genes annotated to more specific terms (8):
- TUT1 (terminal uridylyl transferase 1, U6 snRNA-specific)
- EXOSC5 (exosome component 5)
- INTS1 (integrator complex subunit 1)
- EXOSC4 (exosome component 4)
- EXOSC8 (exosome component 8)
- EXOSC3 (exosome component 3)
- EXOSC9 (exosome component 9)
- EXOSC2 (exosome component 2)
